Intine
Homo sapiens, Enrichr library Jensen COMPARTMENTS

Set type: proteins located in a subcellular compartment
Resource: http://compartments.jensenlab.org/

Genes (16):
SLC32A1, PDC, AZIN2, USP1, ATP11A, GP2, TCF20, SRM, AGPS, PDCL, ODC1, AMD1, USP2, TTR, GUSB, SNRPA
